Organism: Drosophila melanogaster
Source: Gene Ontology annotations
Aspect: biological process
Evidence codes: IMP mutant phenotype

Genes annotated directly (2):
- SclA (Sarcolamban A): involved in, IMP PMID:23970561
- SclB (Sarcolamban B): involved in, IMP PMID:23970561

Further genes annotated to more specific terms (2):
up Fkbp12

GO term: regulation of cardiac muscle contraction
Any process that modulates the frequency, rate or extent of cardiac muscle contraction.
Identifier: GO:0055117
Parent terms: is a regulation of striated muscle contraction; is a regulation of heart contraction
Regulates: regulates cardiac muscle contraction
Child terms with annotated genes: regulation of cardiac muscle contraction by calcium ion signaling (2)
